Phenotype: decreased Man8GlcNAc level
Species: Schizosaccharomyces pombe
Database: PomBase single-locus phenotype annotations
Description: A cell phenotype observed in the vegetative growth phase of the life cycle in which the amount of Man8GlcNAc2 measured in a cell is lower than normal. Man8GlcNAc2 is any N-glycan that consists of a branched ten-membered mannooligosaccharide containing eight D-mannosyl residues and two N-acetylglucosamine residues.
Identifier: FYPO:0001144
Synonyms: decreased cellular Man8GlcNAc level; decreased Man8GlcNAc level during vegetative growth; decreased Man8GlcNAc2 level; reduced Man8GlcNAc level
Parent terms: is a decreased polysaccharide level during vegetative growth

Genes whose perturbation gives this phenotype (1):
- mns1 (mannosyl-oligosaccharide 1,2-alpha-mannosidase): mns1delta (deletion, Enzyme assay data) PMID:16079177
